MYH7 (Homo sapiens): relations recorded in MSigDB transcription factor motif sets

MYH7 has its expression controlled by CEBPB; CREB1; FOXO4; RREB1; TEAD1; TFAP2C; ZEB1.